Organism: Homo sapiens
Source: Harmonizome dataset PFOCR Pathway Figure Associations 2024
Set type: pathway
Association: protein-pathway associations extracted from figures in published literature
Measurement: association by literature curation

Genes (15):
RPS15A CP EIF1AX PCBD1 RPS10 SRP9 CBR1 AHNAK RPS9 TRIM25 TARDBP HMGB1 RPS12 RPS15 FABP5

Gene list: PMC11177172__F5
Regulatory associations between protein-protein networks, based on the IPA Knowledge Base (Pathway Figure Optical Character Recognition, )
Study: PMC11177172
Link: https://pfocr.wikipathways.org/figures/PMC11177172__F5.html
